# diplotene progression during oogenesis variant WBPhenotype:0001947

Organism: Caenorhabditis elegans
Source: WormEnrichr library Phenotypes WormBase 2018
Set type: genes associated with a phenotype

Genes (52):
atln-1, bcas-2, bud-13, bud-31, C37C3.2, ccf-1, cgh-1, eef-2, eif-3.D, eif-3.E, F21D5.7, F38A1.8, F45G2.8, fars-1, gld-2, gpb-1, hsp-90, ifet-1, iff-1, ify-1, ima-3, kin-19, knl-2, lin-45, lmn-1,
mrg-1, nars-1, npp-10, nud-1, pab-1, pars-1, pas-3, perm-2, prp-38, rars-1, rbx-1, rnr-1, rnr-2, rog-1, rpb-2, rpc-2, sca-1, sna-3, snr-1, srpa-68, stt-3, syf-1, szy-4, T11G6.5, uaf-2,
vha-10, Y73B3A.9
